Gene list: HYDROCODONE POLISTIREX
Species: Homo sapiens
Database: Harmonizome dataset DGIdb Drug Targets 2026
Link: https://dgidb.org/results?searchType=drug&searchTerms=HYDROCODONE POLISTIREX
Set type: drug
Association: protein-drug associations by data aggregation and curation
Measurement: association by data aggregation

Genes (8):
- MACROD2 (mono-ADP ribosylhydrolase 2)
- WBP2NL (WBP2 N-terminal like)
- SEPTIN3 (septin 3)
- OPN4 (opsin 4)
- OPRM1 (opioid receptor mu 1)
- COMT (catechol-O-methyltransferase)
- OPRD1 (opioid receptor delta 1)
- OPRK1 (opioid receptor kappa 1)
